Organism: Escherichia coli K-12
Source: Gene Ontology annotations
Aspect: molecular function
Evidence codes: EXP inferred from experiment; IDA direct assay; IEA electronic annotation; IMP mutant phenotype

Genes annotated directly (2):
- cadA: enables, IDA PMID:16301313; EXP PMID:4590109; IMP PMID:6767710; IMP PMID:9226257; 1 more
- ldcC: enables, IDA PMID:9226257; EXP PMID:9339543; IEA

GO term: lysine decarboxylase activity
Catalysis of the reaction: L-lysine + H+ = cadaverine + CO2.
Identifier: GO:0008923
Parent terms: is a carboxy-lyase activity
